Organism: Homo sapiens
Source: TFLink, small- and large-scale evidence (part 5 of 5)

Targets, continued:
SPINDOC, SPINK1, SPINK13, SPINK14, SPINK2, SPINK4, SPINK5, SPINK6, SPINK7, SPINK8, SPINK9, SPINT1, SPINT2, SPINT3, SPINT4, SPIRE1, SPIRE2, SPMAP2, SPMAP2L, SPMIP10, SPMIP11, SPMIP2, SPMIP3, SPMIP4, SPMIP5,
SPMIP6, SPMIP7, SPMIP8, SPMIP9, SPN, SPNS1, SPNS2, SPNS3, SPO11, SPOCD1, SPOCK1, SPOCK2, SPOCK3, SPON1, SPON2, SPOP, SPOPL, SPOUT1, SPP1, SPP2, SPPL2A, SPPL2B, SPPL3, SPR, SPRED1,
SPRED2, SPRED3, SPRING, SPRR1A, SPRR1B, SPRR2A, SPRR2B, SPRR2D, SPRR2F, SPRR3, SPRTN, SPRY1, SPRY2, SPRY3, SPRY4, SPRYD3, SPRYD4, SPRYD7, SPSB1, SPSB2, SPSB3, SPSB4, SPTA1, SPTAN1, SPTB,
SPTBN1, SPTBN2, SPTBN4, SPTBN5, SPTLC1, SPTLC2, SPTLC3, SPTSSA, SPTSSB, SPTY2D1, SPX, SQLE, SQOR, SQSTM1, SRA1, SRARP, SRBD1, SRC, SRCAP, SRCIN1, SRD5A1, SRD5A3, SREBF1, SREBF2, SREK1,
SREK1IP1, SRF, SRFBP1, SRGAP1, SRGAP2, SRGAP2C, SRGAP3, SRGN, SRI, SRL, SRM, SRP14, SRP19, SRP54, SRP68, SRP72, SRP9, SRPK1, SRPK2, SRPK3, SRPRA, SRPRB, SRPX2, SRR, SRRD,
SRRM1, SRRM2, SRRM3, SRRM4, SRRM5, SRRT, SRSF1, SRSF10, SRSF11, SRSF2, SRSF3, SRSF4, SRSF5, SRSF6, SRSF7, SRSF8, SRSF9, SRXN1, SS18, SS18L1, SS18L2, SSB, SSBP1, SSBP2, SSBP3,
SSBP4, SSC4D, SSH1, SSH2, SSH3, SSNA1, SSPN, SSPOP, SSR1, SSR2, SSR3, SSR4, SSRP1, SST, SSTR1, SSTR2, SSTR4, SSTR5, SSU72, SSU72L6, SSUH2, SSX2IP, SSX5, ST13, ST14,
ST18, ST20, ST3GAL1, ST3GAL2, ST3GAL3, ST3GAL4, ST3GAL5, ST3GAL6, ST6GAL1, ST6GAL2, ST6GALNAC1, ST6GALNAC2, ST6GALNAC3, ST6GALNAC4, ST6GALNAC5, ST6GALNAC6, ST7, ST7L, ST8SIA1, ST8SIA2, ST8SIA3, ST8SIA4, ST8SIA5, ST8SIA6, STAB1,
STAB2, STAC2, STAC3, STAG1, STAG2, STAG3, STAM, STAM2, STAMBP, STAMBPL1, STAP1, STAP2, STAR, STARD10, STARD13, STARD3, STARD3NL, STARD4, STARD5, STARD6, STARD7, STARD8, STARD9, STAT1, STAT2,
STAT3, STAT4, STAT5A, STAT5B, STAT6, STATH, STAU1, STAU2, STBD1, STC1, STC2, STEAP1, STEAP1B, STEAP2, STEAP3, STEAP4, STEEP1, STIL, STIM1, STIM2, STIMATE, STIMATE-MUSTN1, STING1, STIP1, STK10,
STK11, STK11IP, STK16, STK17A, STK17B, STK24, STK25, STK26, STK3, STK31, STK32A, STK32B, STK32C, STK33, STK35, STK36, STK38, STK38L, STK39, STK4, STK40, STKLD1, STMN1, STMN2, STMN3,
STMND1, STMP1, STN1, STOM, STOML1, STOML2, STOML3, STON1, STON2, STOX1, STOX2, STPG1, STPG2, STPG3, STPG4, STRA6, STRA8, STRADA, STRADB, STRAP, STRBP, STRC, STRIP1, STRIP2, STRN,
STRN3, STRN4, STS, STT3A, STT3B, STUB1, STUM, STX10, STX11, STX12, STX16, STX16-NPEPL1, STX17, STX18, STX19, STX1A, STX1B, STX2, STX3, STX4, STX5, STX6, STX7, STX8, STXBP1,
STXBP2, STXBP3, STXBP4, STXBP5, STXBP5L, STXBP6, STYK1, STYX, STYXL1, STYXL2, SUB1, SUCLA2, SUCLG1, SUCLG2, SUCNR1, SUCO, SUDS3, SUFU, SUGCT, SUGP1, SUGP2, SUGT1, SULF1, SULF2, SULT1A1,
SULT1A2, SULT1B1, SULT1C2, SULT1C3, SULT1C4, SULT1E1, SULT2A1, SULT2B1, SULT4A1, SULT6B1, SUMF1, SUMF2, SUMO1, SUMO2, SUMO3, SUMO4, SUN1, SUN2, SUN3, SUN5, SUOX, SUPT16H, SUPT20H, SUPT3H, SUPT4H1,
SUPT5H, SUPT6H, SUPT7L, SUPV3L1, SURF1, SURF2, SURF4, SURF6, SUSD1, SUSD2, SUSD3, SUSD4, SUSD5, SUSD6, SUV39H1, SUV39H2, SUZ12, SV2A, SV2B, SV2C, SVBP, SVEP1, SVIL, SVIP, SVOP,
SVOPL, SWAP70, SWI5, SWSAP1, SWT1, SYAP1, SYBU, SYCE1L, SYCE2, SYCE3, SYCN, SYCP1, SYCP2, SYCP2L, SYCP3, SYDE2, SYF2, SYK, SYMPK, SYN1, SYN2, SYN3, SYNC, SYNCRIP, SYNDIG1,
SYNDIG1L, SYNE1, SYNE2, SYNE3, SYNE4, SYNGAP1, SYNGR1, SYNGR2, SYNGR3, SYNGR4, SYNJ1, SYNJ2, SYNJ2BP, SYNJ2BP-COX16, SYNM, SYNPO, SYNPO2, SYNPO2L, SYNPR, SYNRG, SYP, SYPL1, SYPL2, SYS1, SYS1-DBNDD2,
SYSRN, SYT1, SYT10, SYT11, SYT12, SYT13, SYT14, SYT15, SYT16, SYT17, SYT2, SYT3, SYT4, SYT5, SYT6, SYT7, SYT8, SYTL1, SYTL2, SYTL3, SYTL4, SYTL5, SYVN1, SZRD1, SZT2,
TAAR1, TAAR2, TAAR5, TAAR6, TAB1, TAB2, TAB3, TAC1, TAC3, TAC4, TACC1, TACC2, TACC3, TACO1, TACR1, TACR2, TACR3, TACSTD2, TADA1, TADA2B, TADA3, TAF1, TAF10, TAF11, TAF12,
TAF13, TAF15, TAF1A, TAF1B, TAF1C, TAF1D, TAF1L, TAF2, TAF3, TAF4, TAF4B, TAF5, TAF5L, TAF6, TAF6L, TAF7, TAF7L, TAF8, TAF9, TAF9B, TAFA1, TAFA2, TAFA3, TAFA4, TAFA5,
TAFAZZIN, TAGLN, TAGLN2, TAGLN3, TAL2, TALDO1, TAMALIN, TAMM41, TANC1, TANC2, TANGO2, TANGO6, TANK, TAOK1, TAOK2, TAOK3, TAP1, TAP2, TAPBP, TAPBPL, TAPT1, TARBP1, TARBP2, TARDBP, TARM1,
TARS1, TARS2, TARS3, TAS1R1, TAS1R2, TAS1R3, TAS2R1, TAS2R10, TAS2R13, TAS2R14, TAS2R16, TAS2R19, TAS2R3, TAS2R30, TAS2R38, TAS2R39, TAS2R40, TAS2R42, TAS2R43, TAS2R7, TAS2R9, TASOR, TASOR2, TASP1, TAT,
TATDN1, TATDN2, TATDN3, TAX1BP1, TAX1BP3, TBATA, TBC1D1, TBC1D10A, TBC1D10B, TBC1D10C, TBC1D12, TBC1D13, TBC1D14, TBC1D15, TBC1D16, TBC1D17, TBC1D19, TBC1D2, TBC1D20, TBC1D22A, TBC1D22B, TBC1D23, TBC1D24, TBC1D25, TBC1D26,
TBC1D28, TBC1D2B, TBC1D30, TBC1D31, TBC1D32, TBC1D4, TBC1D5, TBC1D7, TBC1D8, TBC1D8B, TBC1D9, TBC1D9B, TBCA, TBCB, TBCC, TBCCD1, TBCD, TBCE, TBCEL, TBCK, TBK1, TBKBP1, TBL1X, TBL1XR1, TBL1Y,
TBL2, TBL3, TBP, TBPL1, TBPL2, TBR1, TBX1, TBX10, TBX15, TBX18, TBX19, TBX2, TBX20, TBX21, TBX22, TBX3, TBX4, TBX5, TBX6, TBXAS1, TC2N, TCAF1, TCAF2C, TCAIM, TCAP,
TCEA1, TCEA2, TCEA3, TCEAL1, TCEAL2, TCEAL3, TCEAL4, TCEAL6, TCEAL8, TCEAL9, TCEANC, TCEANC2, TCERG1, TCERG1L, TCF12, TCF15, TCF19, TCF23, TCF24, TCF25, TCF3, TCF4, TCF7, TCF7L1, TCF7L2,
TCFL5, TCHH, TCHHL1, TCHP, TCIM, TCIRG1, TCL1A, TCL1B, TCN1, TCN2, TCOF1, TCP1, TCP11, TCP11L1, TCP11L2, TCTA, TCTN1, TCTN2, TCTN3, TDG, TDH, TDO2, TDP1, TDP2, TDRD1,
TDRD10, TDRD12, TDRD15, TDRD3, TDRD5, TDRD6, TDRD7, TDRD9, TDRKH, TDRP, TEAD1, TEAD2, TEAD3, TEAD4, TEC, TECPR1, TECPR2, TECR, TECRL, TECTA, TECTB, TEDC1, TEDC2, TEDDM1, TEF,
TEFM, TEK, TEKT1, TEKT3, TEKT4, TEKT5, TEKTL1, TELO2, TEN1, TENM1, TENM2, TENM3, TENM4, TENT2, TENT4A, TENT4B, TENT5A, TENT5B, TENT5C, TENT5D, TEP1, TEPSIN, TERB1, TERF1, TERF2,
TERF2IP, TERT, TES, TESC, TESK1, TESK2, TESMIN, TESPA1, TET1, TET2, TET3, TEX10, TEX101, TEX11, TEX12, TEX13B, TEX13D, TEX14, TEX15, TEX19, TEX2, TEX22, TEX26, TEX261, TEX264,
TEX29, TEX30, TEX35, TEX36, TEX38, TEX44, TEX47, TEX48, TEX50, TEX52, TEX53, TEX55, TEX56P, TEX9, TF, TFAM, TFAP2A, TFAP2B, TFAP2C, TFAP2D, TFAP2E, TFAP4, TFB1M, TFB2M, TFCP2,
TFCP2L1, TFDP1, TFDP2, TFDP3, TFE3, TFEB, TFEC, TFF1, TFF2, TFF3, TFG, TFIP11, TFPI, TFPI2, TFPT, TFR2, TFRC, TG, TGDS, TGFA, TGFB1, TGFB1I1, TGFB2, TGFB3, TGFBI,
TGFBR1, TGFBR2, TGFBR3, TGFBR3L, TGFBRAP1, TGIF1, TGIF2, TGIF2-RAB5IF, TGM1, TGM2, TGM3, TGM4, TGM5, TGM7, TGOLN2, TGS1, TH, THADA, THAP1, THAP10, THAP11, THAP12, THAP2, THAP3, THAP4,
THAP5, THAP6, THAP7, THAP8, THAP9, THBD, THBS1, THBS2, THBS3, THBS4, THEM4, THEM5, THEM6, THEMIS, THG1L, THNSL1, THNSL2, THOC1, THOC2, THOC3, THOC5, THOC6, THOC7, THOP1, THPO,
THRA, THRAP3, THRB, THRSP, THSD1, THSD4, THSD7A, THSD7B, THSD8, THTPA, THUMPD1, THUMPD2, THUMPD3, THY1, THYN1, TIA1, TIAL1, TIAM1, TIAM2, TICAM1, TICAM2, TICRR, TIE1, TIFA, TIFAB,
TIGAR, TIGD1, TIGD2, TIGD3, TIGD4, TIGD5, TIGD6, TIGD7, TIMCC, TIMELESS, TIMM10, TIMM10B, TIMM13, TIMM17A, TIMM17B, TIMM21, TIMM22, TIMM23, TIMM23B, TIMM29, TIMM44, TIMM50, TIMM8A, TIMM8B, TIMM9,
TIMMDC1, TIMP1, TIMP2, TIMP3, TIMP4, TINAG, TINAGL1, TINCR, TINF2, TIPARP, TIPE1, TIPE2, TIPE3, TIPIN, TIPRL, TIRAP, TJAP1, TJP1, TJP2, TJP3, TK1, TK2, TKFC, TKT, TKTL2,
TLCD1, TLCD2, TLCD3A, TLCD3B, TLCD4, TLCD4-RWDD3, TLCD5, TLDC2, TLE1, TLE2, TLE3, TLE4, TLE5, TLE6, TLK1, TLK2, TLL1, TLL2, TLN1, TLN2, TLNRD1, TLR1, TLR10, TLR2, TLR3,
TLR4, TLR5, TLR6, TLR8, TLR9, TLX1, TLX2, TLX3, TM2D1, TM2D2, TM2D3, TM4SF1, TM4SF18, TM4SF19, TM4SF4, TM4SF5, TM6SF1, TM7SF2, TM7SF3, TM9SF1, TM9SF2, TM9SF3, TM9SF4, TMA16, TMA7,
TMBIM1, TMBIM4, TMBIM6, TMC1, TMC2, TMC3, TMC4, TMC5, TMC6, TMC7, TMC8, TMCC1, TMCC2, TMCC3, TMCO1, TMCO2, TMCO4, TMCO5A, TMCO6, TMED1, TMED10, TMED2, TMED3, TMED4, TMED5,
TMED6, TMED7, TMED8, TMED9, TMEFF1, TMEFF2, TMEM100, TMEM101, TMEM102, TMEM105, TMEM106A, TMEM106B, TMEM106C, TMEM107, TMEM108, TMEM109, TMEM11, TMEM115, TMEM116, TMEM117, TMEM120A, TMEM120B, TMEM121, TMEM123, TMEM125,
TMEM126A, TMEM126B, TMEM127, TMEM128, TMEM129, TMEM130, TMEM131, TMEM131L, TMEM132A, TMEM132B, TMEM132C, TMEM132D, TMEM132E, TMEM134, TMEM135, TMEM138, TMEM139, TMEM140, TMEM141, TMEM143, TMEM144, TMEM145, TMEM147, TMEM14A, TMEM14B,
TMEM14C, TMEM14EP, TMEM150A, TMEM150B, TMEM150C, TMEM151A, TMEM151B, TMEM154, TMEM156, TMEM158, TMEM160, TMEM161A, TMEM161B, TMEM163, TMEM164, TMEM165, TMEM167A, TMEM167B, TMEM168, TMEM169, TMEM17, TMEM170A, TMEM170B, TMEM171, TMEM174,
TMEM175, TMEM176A, TMEM176B, TMEM177, TMEM178A, TMEM178B, TMEM179, TMEM179B, TMEM18, TMEM181, TMEM182, TMEM183A, TMEM184A, TMEM184B, TMEM184C, TMEM185A, TMEM185B, TMEM186, TMEM187, TMEM191B, TMEM191C, TMEM192, TMEM196, TMEM198, TMEM200A,
TMEM200B, TMEM200C, TMEM201, TMEM202, TMEM203, TMEM204, TMEM205, TMEM207, TMEM208, TMEM209, TMEM210, TMEM212, TMEM213, TMEM214, TMEM215, TMEM216, TMEM217, TMEM218, TMEM219, TMEM220, TMEM221, TMEM222, TMEM223, TMEM225B, TMEM229A,
TMEM229B, TMEM230, TMEM231, TMEM232, TMEM233, TMEM234, TMEM235, TMEM237, TMEM238, TMEM238L, TMEM239, TMEM240, TMEM242, TMEM243, TMEM244, TMEM245, TMEM247, TMEM248, TMEM25, TMEM250, TMEM252, TMEM253, TMEM254, TMEM255A, TMEM255B,
TMEM256, TMEM256-PLSCR3, TMEM258, TMEM259, TMEM26, TMEM260, TMEM263, TMEM265, TMEM266, TMEM267, TMEM268, TMEM270, TMEM272, TMEM273, TMEM275, TMEM33, TMEM35B, TMEM37, TMEM38A, TMEM38B, TMEM39A, TMEM39B, TMEM40, TMEM41A, TMEM41B,
TMEM42, TMEM43, TMEM44, TMEM45A, TMEM45B, TMEM47, TMEM50A, TMEM50B, TMEM51, TMEM52, TMEM52B, TMEM53, TMEM54, TMEM59, TMEM60, TMEM61, TMEM62, TMEM63A, TMEM63B, TMEM63C, TMEM64, TMEM65, TMEM67, TMEM68, TMEM69,
TMEM70, TMEM71, TMEM72, TMEM74, TMEM74B, TMEM78, TMEM79, TMEM80, TMEM81, TMEM82, TMEM86A, TMEM86B, TMEM87A, TMEM87B, TMEM89, TMEM8B, TMEM9, TMEM91, TMEM92, TMEM94, TMEM95, TMEM97, TMEM98, TMEM9B, TMF1,
TMIE, TMIGD1, TMIGD3, TMLHE, TMOD1, TMOD2, TMOD3, TMOD4, TMPO, TMPPE, TMPRSS11A, TMPRSS11B, TMPRSS11D, TMPRSS11E, TMPRSS11F, TMPRSS12, TMPRSS13, TMPRSS2, TMPRSS3, TMPRSS4, TMPRSS5, TMPRSS6, TMPRSS7, TMPRSS9, TMSB10,
TMSB15A, TMSB15B, TMSB4X, TMSB4Y, TMT1A, TMT1B, TMTC1, TMTC2, TMTC3, TMTC4, TMUB1, TMUB2, TMX1, TMX2, TMX3, TMX4, TNC, TNFAIP1, TNFAIP2, TNFAIP3, TNFAIP8, TNFRSF10A, TNFRSF10B, TNFRSF10C, TNFRSF10D,
TNFRSF11A, TNFRSF11B, TNFRSF12A, TNFRSF13B, TNFRSF14, TNFRSF17, TNFRSF18, TNFRSF19, TNFRSF1A, TNFRSF21, TNFRSF25, TNFRSF8, TNFRSF9, TNFSF10, TNFSF11, TNFSF12, TNFSF13, TNFSF13B, TNFSF14, TNFSF15, TNFSF18, TNFSF4, TNFSF8, TNFSF9, TNIK,
TNIP1, TNIP2, TNIP3, TNK1, TNK2, TNKS, TNKS2, TNMD, TNN, TNNC1, TNNC2, TNNI1, TNNI3, TNNI3K, TNNT1, TNNT2, TNNT3, TNP1, TNP2, TNPO1, TNPO2, TNPO3, TNR, TNRC18, TNRC6A,
TNRC6B, TNRC6C, TNS1, TNS2, TNS3, TNS4, TNXB, TOB1, TOB2, TOE1, TOGARAM1, TOGARAM2, TOLLIP, TOM1, TOM1L1, TOM1L2, TOMM20, TOMM20L, TOMM22, TOMM34, TOMM40, TOMM40L, TOMM5, TOMM6, TOMM7,
TOMM70, TONSL, TOP1, TOP1MT, TOP2A, TOP2B, TOP3A, TOP3B, TOP6BL, TOPAZ1, TOPBP1, TOPORS, TOR1A, TOR1AIP1, TOR1AIP2, TOR1B, TOR2A, TOR3A, TOR4A, TOX, TOX2, TOX3, TOX4, TP53, TP53AIP1,
TP53BP1, TP53BP2, TP53I11, TP53I13, TP53I3, TP53INP1, TP53INP2, TP53RK, TP53TG3, TP53TG5, TP63, TP73, TPBG, TPCN1, TPCN2, TPD52, TPD52L1, TPD52L2, TPD52L3, TPGS1, TPGS2, TPH1, TPH2, TPI1, TPK1,
TPM1, TPM2, TPM3, TPM4, TPMT, TPO, TPP1, TPP2, TPPP, TPPP2, TPPP3, TPR, TPRA1, TPRG1, TPRG1L, TPRKB, TPRN, TPST1, TPST2, TPT1, TPTE, TPTE2, TPX2, TRA2A, TRA2B,
TRABD, TRABD2A, TRABD2B, TRAC, TRADD, TRAF1, TRAF2, TRAF3, TRAF3IP2, TRAF3IP3, TRAF4, TRAF5, TRAF6, TRAF7, TRAFD1, TRAIP, TRAJ10, TRAJ11, TRAJ2, TRAJ20, TRAJ21, TRAJ22, TRAJ23, TRAJ24, TRAJ27,
TRAJ29, TRAJ3, TRAJ30, TRAJ31, TRAJ34, TRAJ37, TRAJ38, TRAJ4, TRAJ41, TRAJ42, TRAJ43, TRAJ44, TRAJ50, TRAJ56, TRAJ59, TRAJ6, TRAJ61, TRAJ7, TRAJ9, TRAK1, TRAK2, TRAM1, TRAM1L1, TRAM2, TRANK1,
TRAP1, TRAPPC1, TRAPPC10, TRAPPC11, TRAPPC12, TRAPPC13, TRAPPC14, TRAPPC2, TRAPPC2B, TRAPPC2L, TRAPPC3, TRAPPC3L, TRAPPC4, TRAPPC5, TRAPPC6A, TRAPPC6B, TRAPPC8, TRAPPC9, TRAT1, TRAV1-1, TRAV1-2, TRAV10, TRAV12-1, TRAV12-2, TRAV12-3,
TRAV13-1, TRAV13-2, TRAV14DV4, TRAV16, TRAV17, TRAV18, TRAV2, TRAV20, TRAV21, TRAV22, TRAV23DV6, TRAV24, TRAV25, TRAV26-1, TRAV26-2, TRAV27, TRAV29DV5, TRAV3, TRAV30, TRAV34, TRAV36DV7, TRAV38-2DV8, TRAV39, TRAV4, TRAV40,
TRAV41, TRAV5, TRAV6, TRAV7, TRAV8-1, TRAV8-3, TRAV8-6, TRAV8-7, TRAV9-2, TRBC1, TRBC2, TRBJ1-3, TRBJ1-4, TRBJ1-5, TRBV11-1, TRBV12-3, TRBV12-5, TRBV13, TRBV14, TRBV15, TRBV16, TRBV2, TRBV20OR9-2, TRBV24-1, TRBV25-1,
TRBV29-1, TRBV30, TRBV5-1, TRBV5-5, TRBV5-7, TRBV6-4, TRBV6-7, TRBV7-1, TRBV7-2, TRBV7-3, TRBV7-6, TRBV7-9, TRBV9, TRDC, TRDJ1, TRDMT1, TRDN, TRDV1, TRDV2, TRDV3, TREH, TREM1, TREM2, TREML1, TREML4,
TRERF1, TREX1, TREX2, TRGJ1, TRGJP, TRGJP1, TRGJP2, TRGV1, TRGV10, TRGV11, TRGV2, TRGV3, TRGV5, TRGV8, TRGV9, TRH, TRHDE, TRHR, TRIAP1, TRIB1, TRIB2, TRIB3, TRIL, TRIM11, TRIM13,
TRIM14, TRIM15, TRIM16, TRIM16L, TRIM17, TRIM2, TRIM21, TRIM22, TRIM23, TRIM24, TRIM25, TRIM26, TRIM27, TRIM28, TRIM29, TRIM3, TRIM31, TRIM32, TRIM33, TRIM34, TRIM35, TRIM36, TRIM37, TRIM38, TRIM39,
TRIM4, TRIM40, TRIM41, TRIM42, TRIM44, TRIM45, TRIM46, TRIM47, TRIM49D1, TRIM5, TRIM50, TRIM52, TRIM54, TRIM55, TRIM56, TRIM59, TRIM6, TRIM6-TRIM34, TRIM60, TRIM62, TRIM65, TRIM66, TRIM67, TRIM68, TRIM69,
TRIM7, TRIM71, TRIM74, TRIM75, TRIM8, TRIM9, TRIML1, TRIML2, TRIO, TRIOBP, TRIP10, TRIP11, TRIP12, TRIP13, TRIP4, TRIP6, TRIQK, TRIR, TRIT1, TRMO, TRMT1, TRMT10A, TRMT10B, TRMT10C, TRMT11,
TRMT112, TRMT13, TRMT1L, TRMT2A, TRMT2B, TRMT44, TRMT5, TRMT6, TRMT61A, TRMT61B, TRMT9B, TRMU, TRNAU1AP, TRNP1, TRNT1, TRO, TROAP, TRPA1, TRPC1, TRPC3, TRPC4, TRPC4AP, TRPC5, TRPC6, TRPC7,
TRPM1, TRPM2, TRPM3, TRPM4, TRPM5, TRPM6, TRPM7, TRPM8, TRPS1, TRPT1, TRPV1, TRPV2, TRPV3, TRPV4, TRPV5, TRPV6, TRRAP, TRUB1, TRUB2, TSACC, TSC1, TSC2, TSC22D1, TSC22D2, TSC22D3,
TSC22D4, TSEN15, TSEN2, TSEN34, TSEN54, TSFM, TSG101, TSGA10, TSGA10IP, TSGA13, TSHB, TSHR, TSHZ1, TSHZ2, TSHZ3, TSKS, TSKU, TSLIG1, TSLIG2, TSLIG3A, TSLIG3B, TSLIG3C, TSLP, TSN, TSNARE1,
TSNAX, TSNAX-DISC1, TSNAXIP1, TSPAN1, TSPAN10, TSPAN11, TSPAN12, TSPAN13, TSPAN14, TSPAN15, TSPAN16, TSPAN17, TSPAN18, TSPAN19, TSPAN2, TSPAN3, TSPAN31, TSPAN32, TSPAN33, TSPAN4, TSPAN5, TSPAN6, TSPAN7, TSPAN8, TSPAN9,
TSPEAR, TSPO, TSPO2, TSPOAP1, TSPYL1, TSPYL2, TSPYL4, TSPYL5, TSPYL6, TSR1, TSR2, TSR3, TSSC4, TSSK3, TSSK4, TSSK6, TST, TSTD1, TSTD2, TSTD3P, TTBK1, TTBK2, TTC1, TTC12, TTC13,
TTC14, TTC16, TTC17, TTC19, TTC21A, TTC21B, TTC22, TTC23, TTC23L, TTC24, TTC27, TTC28, TTC29, TTC3, TTC31, TTC32, TTC33, TTC34, TTC36, TTC38, TTC39A, TTC39B, TTC39C, TTC4, TTC5,
TTC6, TTC7A, TTC7B, TTC8, TTC9, TTC9B, TTC9C, TTF1, TTF2, TTI1, TTI2, TTK, TTL, TTLL1, TTLL11, TTLL12, TTLL13, TTLL3, TTLL4, TTLL5, TTLL6, TTLL7, TTLL8, TTLL9, TTN,
TTPA, TTPAL, TTR, TTYH1, TTYH2, TTYH3, TUB, TUBA1A, TUBA1B, TUBA1C, TUBA3C, TUBA4A, TUBA8, TUBAL3, TUBB, TUBB1, TUBB2A, TUBB2B, TUBB3, TUBB4A, TUBB4B, TUBB8, TUBD1, TUBE1, TUBG1,
TUBG2, TUBGCP2, TUBGCP3, TUBGCP4, TUBGCP5, TUBGCP6, TUFM, TUFT1, TULP2, TULP3, TULP4, TUSC1, TUSC2, TUSC3, TUT1, TUT4, TUT7, TVP23A, TVP23B, TVP23C, TWF1, TWF2, TWIST1, TWIST2, TWNK,
TWSG1, TXK, TXLNA, TXLNB, TXLNG, TXN, TXN2, TXNDC11, TXNDC12, TXNDC15, TXNDC16, TXNDC17, TXNDC5, TXNDC8, TXNDC9, TXNIP, TXNL1, TXNL4A, TXNL4B, TXNRD1, TXNRD2, TXNRD3, TYK2, TYMP, TYMS,
TYR, TYRO3, TYRP1, TYSND1, TYW1, TYW1B, TYW2, TYW3, TYW5, TZMP1, U2AF1L4, U2AF2, U2SURP, UACA, UAP1, UAP1L1, UBA1, UBA2, UBA3, UBA5, UBA52, UBA6, UBA7, UBAC1, UBAC2,
UBALD1, UBALD2, UBAP1, UBAP1L, UBAP2, UBAP2L, UBASH3A, UBASH3B, UBB, UBC, UBD, UBE2A, UBE2B, UBE2C, UBE2D1, UBE2D2, UBE2D3, UBE2D4, UBE2E1, UBE2E2, UBE2E3, UBE2F, UBE2F-SCLY, UBE2G1, UBE2G2,
UBE2H, UBE2I, UBE2J1, UBE2J2, UBE2K, UBE2L3, UBE2L5, UBE2L6, UBE2M, UBE2N, UBE2O, UBE2Q1, UBE2Q2, UBE2Q2P16, UBE2QL1, UBE2R2, UBE2S, UBE2T, UBE2U, UBE2V1, UBE2V2, UBE2W, UBE2Z, UBE3A, UBE3B,
UBE3C, UBE3D, UBE4A, UBE4B, UBFD1, UBIAD1, UBL3, UBL4A, UBL4B, UBL5, UBL7, UBLCP1, UBN1, UBN2, UBOX5, UBP1, UBQLN1, UBQLN2, UBQLN3, UBQLN4, UBR1, UBR2, UBR3, UBR4, UBR5,
UBR7, UBTD1, UBTD2, UBTF, UBXN1, UBXN10, UBXN11, UBXN2A, UBXN2B, UBXN4, UBXN6, UBXN7, UBXN8, UCHL1, UCHL3, UCHL5, UCK1, UCK2, UCKL1, UCN, UCN2, UCN3, UCP1, UCP2, UCP3,
UEVLD, UFC1, UFD1, UFL1, UFM1, UFSP1, UFSP2, UGCG, UGDH, UGGT1, UGGT2, UGP2, UGT1A1, UGT1A3, UGT1A4, UGT1A5, UGT1A6, UGT1A9, UGT2A3, UGT2B10, UGT2B11, UGT2B15, UGT2B17, UGT2B28, UGT2B4,
UGT2B7, UGT3A1, UGT3A2, UGT8, UHMK1, UHRF1, UHRF2, UIMC1, ULBP1, ULBP2, ULBP3, ULK1, ULK2, ULK3, ULK4, UMAD1, UMOD, UMODL1, UMPS, UNC119, UNC119B, UNC13A, UNC13B, UNC13C, UNC13D,
UNC45A, UNC45B, UNC50, UNC5A, UNC5B, UNC5C, UNC5CL, UNC5D, UNC79, UNC80, UNC93A, UNC93B1, UNCX, UNG, UNK, UNKL, UPB1, UPF1, UPF2, UPF3A, UPF3B, UPK1A, UPK1B, UPK2, UPK3A,
UPK3B, UPK3BL1, UPK3BL2, UPP1, UPP2, UPRT, UQCC1, UQCC2, UQCC3, UQCC4, UQCC5, UQCC6, UQCR10, UQCR11, UQCRB, UQCRC1, UQCRC2, UQCRFS1, UQCRH, UQCRQ, URAD, URB1, URB2, URGCP, URGCP-MRPS24,
URI1, URM1, UROC1, UROD, UROS, USB1, USE1, USF1, USF2, USF3, USH1C, USH1G, USH2A, USHBP1, USO1, USP1, USP10, USP11, USP12, USP13, USP14, USP15, USP16, USP17L24, USP18,
USP19, USP2, USP20, USP21, USP22, USP24, USP25, USP27X, USP28, USP29, USP3, USP30, USP31, USP32, USP33, USP34, USP35, USP36, USP37, USP38, USP39, USP4, USP40, USP41P, USP42,
USP43, USP44, USP45, USP46, USP47, USP48, USP49, USP5, USP50, USP51, USP53, USP54, USP6NL, USP7, USP8, USP9X, USP9Y, USPL1, UST, UTF1, UTP11, UTP14A, UTP14C, UTP15, UTP18,
UTP20, UTP23, UTP25, UTP3, UTP4, UTP6, UTRN, UTS2, UTS2B, UTS2R, UTY, UVRAG, UVSSA, UXS1, UXT, VAC14, VAMP1, VAMP2, VAMP3, VAMP4, VAMP5, VAMP7, VAMP8, VANGL1, VANGL2,
VAPA, VAPB, VARS1, VARS2, VASH1, VASH2, VASN, VASP, VAT1, VAT1L, VAV1, VAV2, VAV3, VAX1, VAX2, VBP1, VCAM1, VCAN, VCF1, VCF2, VCL, VCP, VCPIP1, VCPKMT, VCX2,
VCX3B, VDAC1, VDAC2, VDAC3, VDR, VEGFA, VEGFB, VEGFC, VEGFD, VEPH1, VEZF1, VEZT, VGF, VGLL1, VGLL3, VGLL4, VHL, VIL1, VILL, VIM, VIP, VIPAS39, VIPR1, VIPR2, VIRMA,
VIT, VKORC1, VKORC1L1, VLDLR, VMA12, VMA21, VMA22, VMAC, VMO1, VMP1, VN1R1, VN1R2, VNN1, VNN2, VNN3P, VOPP1, VPREB1, VPREB3, VPS11, VPS13A, VPS13B, VPS13C, VPS13D, VPS16, VPS18,
VPS25, VPS26A, VPS26B, VPS26C, VPS28, VPS29, VPS33A, VPS33B, VPS35, VPS35L, VPS36, VPS37A, VPS37B, VPS37C, VPS37D, VPS39, VPS41, VPS45, VPS4A, VPS4B, VPS50, VPS51, VPS52, VPS53, VPS54,
VPS72, VPS8, VPS9D1, VRK1, VRK2, VRK3, VRTN, VSIG1, VSIG10, VSIG10L, VSIG2, VSIG4, VSIG8, VSIR, VSNL1, VSTM2A, VSTM2L, VSTM4, VSTM5, VSX2, VTA1, VTCN1, VTI1A, VTI1B, VTN,
VWA1, VWA2, VWA3A, VWA3B, VWA5A, VWA5B1, VWA5B2, VWA7, VWA8, VWC2, VWC2L, VWCE, VWDE, VWF, VXN, WAC, WAPL, WARS1, WARS2, WAS, WASF1, WASF2, WASF3, WASHC2A, WASHC2C,
WASHC3, WASHC4, WASHC5, WASL, WBP1, WBP11, WBP1L, WBP2, WBP2NL, WBP4, WDCP, WDFY1, WDFY2, WDFY3, WDFY4, WDHD1, WDPCP, WDR1, WDR11, WDR12, WDR13, WDR17, WDR18, WDR19, WDR20,
WDR24, WDR25, WDR26, WDR27, WDR3, WDR31, WDR33, WDR35, WDR36, WDR37, WDR38, WDR4, WDR41, WDR43, WDR44, WDR45, WDR45B, WDR46, WDR47, WDR48, WDR49, WDR5, WDR53, WDR54, WDR55,
WDR59, WDR5B, WDR6, WDR62, WDR64, WDR7, WDR70, WDR72, WDR73, WDR74, WDR75, WDR76, WDR77, WDR81, WDR82, WDR83, WDR83OS, WDR87, WDR89, WDR90, WDR91, WDR93, WDR97, WDSUB1, WDTC1,
WEE1, WEE2, WFDC1, WFDC10A, WFDC10B, WFDC11, WFDC13, WFDC2, WFDC3, WFDC5, WFDC6, WFDC8, WFIKKN1, WFS1, WHAMM, WHR1, WHRN, WIF1, WIPF1, WIPF2, WIPF3, WIPI1, WIPI2, WIZ, WLS,
WNK1, WNK2, WNK3, WNK4, WNT1, WNT10A, WNT10B, WNT11, WNT16, WNT2, WNT2B, WNT3, WNT3A, WNT4, WNT5A, WNT5B, WNT6, WNT7A, WNT7B, WNT8B, WNT9A, WNT9B, WRAP53, WRAP73, WRN,
WRNIP1, WSB1, WSB2, WSCD1, WSCD2, WT1, WTAP, WTIP, WWC1, WWC2, WWC3, WWOX, WWP1, WWP2, WWTR1, XAB2, XAGE2, XAGE5, XBP1, XCL1, XCL2, XCR1, XDH, XG, XIAP,
XIRP1, XIRP2, XK, XKR3, XKR4, XKR5, XKR6, XKR7, XKR8, XKR9, XKRX, XPA, XPC, XPNPEP1, XPNPEP2, XPNPEP3, XPO1, XPO4, XPO5, XPO6, XPO7, XPOT, XPR1, XRCC1, XRCC2,
XRCC3, XRCC4, XRCC5, XRCC6, XRN1, XRN2, XRRA1, XTBD1, XXYLT1, XYLB, XYLT1, XYLT2, YAE1, YAF2, YAP1, YARS1, YARS2, YBEY, YBX1, YBX2, YBX3, YDJC, YEATS2, YEATS4, YES1,
YIF1A, YIF1B, YIPF1, YIPF2, YIPF3, YIPF4, YIPF5, YIPF6, YIPF7, YJU2, YJU2B, YKT6, YLPM1, YME1L1, YOD1, YPEL1, YPEL2, YPEL3, YPEL4, YPEL5, YRDC, YTHDC1, YTHDC2, YTHDF1, YTHDF2,
YTHDF3, YWHAB, YWHAE, YWHAG, YWHAH, YWHAQ, YWHAZ, YY1, YY1AP1, ZACN, ZAN, ZAP70, ZAR1, ZAR1L, ZBBX, ZBED1, ZBED11, ZBED3, ZBED4, ZBED5, ZBED6, ZBED8, ZBED8L, ZBP1, ZBTB1,
ZBTB10, ZBTB11, ZBTB12, ZBTB14, ZBTB16, ZBTB17, ZBTB18, ZBTB2, ZBTB20, ZBTB21, ZBTB22, ZBTB24, ZBTB25, ZBTB26, ZBTB3, ZBTB32, ZBTB33, ZBTB34, ZBTB35, ZBTB37, ZBTB38, ZBTB39, ZBTB4, ZBTB40, ZBTB41,
ZBTB42, ZBTB43, ZBTB44, ZBTB45, ZBTB46, ZBTB47, ZBTB48, ZBTB49, ZBTB5, ZBTB6, ZBTB7A, ZBTB7B, ZBTB7C, ZBTB8A, ZBTB8B, ZBTB9, ZC2HC1A, ZC2HC1B, ZC2HC1C, ZC3H10, ZC3H11A, ZC3H11B, ZC3H11D, ZC3H12A, ZC3H12C,
ZC3H12D, ZC3H13, ZC3H14, ZC3H15, ZC3H18, ZC3H3, ZC3H4, ZC3H6, ZC3H7A, ZC3H7B, ZC3H8, ZC3HAV1, ZC3HAV1L, ZC3HC1, ZC4H2, ZCCHC10, ZCCHC12, ZCCHC14, ZCCHC17, ZCCHC2, ZCCHC24, ZCCHC4, ZCCHC7, ZCCHC8, ZCCHC9,
ZCRB1, ZCWPW1, ZCWPW2, ZDBF2, ZDHHC1, ZDHHC11, ZDHHC11B, ZDHHC12, ZDHHC13, ZDHHC14, ZDHHC16, ZDHHC17, ZDHHC18, ZDHHC19, ZDHHC2, ZDHHC20, ZDHHC21, ZDHHC22, ZDHHC23, ZDHHC24, ZDHHC3, ZDHHC4, ZDHHC5, ZDHHC6, ZDHHC7,
ZDHHC8, ZDHHC9, ZEB1, ZEB2, ZER1, ZFAND1, ZFAND2A, ZFAND2B, ZFAND3, ZFAND4, ZFAND5, ZFAND6, ZFAT, ZFC3H1, ZFHX2, ZFHX3, ZFHX4, ZFP1, ZFP14, ZFP2, ZFP28, ZFP3, ZFP30, ZFP36, ZFP36L1,
ZFP36L2, ZFP37, ZFP41, ZFP42, ZFP57, ZFP62, ZFP64, ZFP69, ZFP69B, ZFP82, ZFP90, ZFP91, ZFP91-CNTF, ZFPL1, ZFPM1, ZFPM2, ZFR, ZFR2, ZFTA, ZFTRAF1, ZFX, ZFY, ZFYVE1, ZFYVE16, ZFYVE19,
ZFYVE21, ZFYVE26, ZFYVE27, ZFYVE28, ZFYVE9, ZG16, ZG16B, ZGPAT, ZGRF1, ZHX1, ZHX1-C8orf76, ZHX2, ZHX3, ZIC1, ZIC2, ZIC3, ZIC4, ZIC5, ZIK1, ZIM2, ZIM3, ZKSCAN1, ZKSCAN2, ZKSCAN3, ZKSCAN4,
ZKSCAN5, ZKSCAN7, ZKSCAN8, ZMAT1, ZMAT2, ZMAT3, ZMAT4, ZMAT5, ZMIZ1, ZMIZ2, ZMPSTE24, ZMYM1, ZMYM2, ZMYM3, ZMYM4, ZMYM5, ZMYM6, ZMYND10, ZMYND11, ZMYND12, ZMYND15, ZMYND19, ZMYND8, ZNF10, ZNF100,
ZNF101, ZNF106, ZNF107, ZNF112, ZNF114, ZNF117, ZNF12, ZNF121, ZNF124, ZNF132, ZNF133, ZNF134, ZNF135, ZNF136, ZNF138, ZNF14, ZNF140, ZNF141, ZNF142, ZNF143, ZNF146, ZNF148, ZNF155, ZNF157, ZNF16,
ZNF160, ZNF165, ZNF169, ZNF17, ZNF174, ZNF175, ZNF177, ZNF18, ZNF180, ZNF181, ZNF182, ZNF184, ZNF185, ZNF189, ZNF19, ZNF195, ZNF197, ZNF2, ZNF20, ZNF200, ZNF202, ZNF205, ZNF207, ZNF211, ZNF212,
ZNF213, ZNF214, ZNF215, ZNF217, ZNF219, ZNF22, ZNF221, ZNF222, ZNF223, ZNF224, ZNF225, ZNF226, ZNF227, ZNF229, ZNF23, ZNF230, ZNF232, ZNF233, ZNF234, ZNF235, ZNF236, ZNF239, ZNF24, ZNF248, ZNF25,
ZNF250, ZNF251, ZNF253, ZNF254, ZNF256, ZNF257, ZNF26, ZNF260, ZNF263, ZNF264, ZNF266, ZNF267, ZNF268, ZNF273, ZNF274, ZNF275, ZNF276, ZNF277, ZNF28, ZNF280A, ZNF280B, ZNF280C, ZNF280D, ZNF281, ZNF282,
ZNF283, ZNF284, ZNF285, ZNF286A, ZNF286B, ZNF287, ZNF292, ZNF296, ZNF3, ZNF30, ZNF300, ZNF302, ZNF304, ZNF311, ZNF316, ZNF317, ZNF318, ZNF319, ZNF32, ZNF320, ZNF321P, ZNF322, ZNF324, ZNF324B, ZNF326,
ZNF329, ZNF331, ZNF333, ZNF334, ZNF335, ZNF337, ZNF33A, ZNF33B, ZNF34, ZNF341, ZNF343, ZNF345, ZNF346, ZNF347, ZNF35, ZNF350, ZNF354A, ZNF354B, ZNF354C, ZNF358, ZNF362, ZNF365, ZNF366, ZNF367, ZNF37A,
ZNF382, ZNF383, ZNF384, ZNF385A, ZNF385B, ZNF385C, ZNF385D, ZNF391, ZNF394, ZNF395, ZNF396, ZNF397, ZNF398, ZNF404, ZNF407, ZNF408, ZNF41, ZNF410, ZNF414, ZNF415, ZNF416, ZNF417, ZNF418, ZNF419, ZNF420,
ZNF423, ZNF425, ZNF426, ZNF428, ZNF429, ZNF43, ZNF430, ZNF431, ZNF432, ZNF433, ZNF436, ZNF438, ZNF439, ZNF44, ZNF440, ZNF441, ZNF442, ZNF443, ZNF444, ZNF445, ZNF446, ZNF449, ZNF45, ZNF451, ZNF454,
ZNF460, ZNF461, ZNF462, ZNF467, ZNF468, ZNF469, ZNF470, ZNF471, ZNF473, ZNF474, ZNF48, ZNF480, ZNF483, ZNF484, ZNF485, ZNF486, ZNF487, ZNF488, ZNF490, ZNF491, ZNF492, ZNF493, ZNF496, ZNF497, ZNF500,
ZNF501, ZNF502, ZNF503, ZNF506, ZNF507, ZNF510, ZNF511, ZNF511-PRAP1, ZNF512, ZNF512B, ZNF513, ZNF514, ZNF516, ZNF517, ZNF518A, ZNF518B, ZNF519, ZNF521, ZNF524, ZNF525, ZNF526, ZNF527, ZNF528, ZNF529, ZNF530,
ZNF532, ZNF534, ZNF536, ZNF540, ZNF541, ZNF543, ZNF544, ZNF546, ZNF547, ZNF548, ZNF549, ZNF550, ZNF551, ZNF552, ZNF554, ZNF555, ZNF556, ZNF557, ZNF558, ZNF559, ZNF560, ZNF561, ZNF562, ZNF563, ZNF564,
ZNF565, ZNF566, ZNF567, ZNF568, ZNF569, ZNF57, ZNF570, ZNF571, ZNF572, ZNF573, ZNF574, ZNF575, ZNF576, ZNF577, ZNF579, ZNF580, ZNF581, ZNF582, ZNF583, ZNF584, ZNF585A, ZNF585B, ZNF586, ZNF587, ZNF587B,
ZNF589, ZNF592, ZNF593, ZNF594, ZNF595, ZNF596, ZNF597, ZNF598, ZNF599, ZNF600, ZNF605, ZNF606, ZNF607, ZNF608, ZNF609, ZNF610, ZNF611, ZNF613, ZNF614, ZNF615, ZNF616, ZNF618, ZNF619, ZNF620, ZNF621,
ZNF622, ZNF623, ZNF624, ZNF625, ZNF625-ZNF20, ZNF626, ZNF627, ZNF628, ZNF629, ZNF630, ZNF638, ZNF639, ZNF641, ZNF644, ZNF646, ZNF648, ZNF649, ZNF652, ZNF653, ZNF654, ZNF655, ZNF658, ZNF66, ZNF660, ZNF664,
ZNF665, ZNF667, ZNF668, ZNF669, ZNF670, ZNF670-ZNF695, ZNF671, ZNF672, ZNF674, ZNF675, ZNF677, ZNF678, ZNF680, ZNF681, ZNF682, ZNF683, ZNF684, ZNF687, ZNF688, ZNF689, ZNF69, ZNF691, ZNF692, ZNF695, ZNF696,
ZNF697, ZNF699, ZNF7, ZNF70, ZNF700, ZNF701, ZNF703, ZNF704, ZNF705A, ZNF705G, ZNF706, ZNF707, ZNF708, ZNF709, ZNF71, ZNF710, ZNF711, ZNF713, ZNF714, ZNF716, ZNF717, ZNF718, ZNF721, ZNF724, ZNF726,
ZNF727, ZNF729, ZNF730, ZNF736, ZNF737, ZNF738, ZNF74, ZNF740, ZNF746, ZNF747, ZNF749, ZNF750, ZNF75A, ZNF75D, ZNF76, ZNF761, ZNF763, ZNF764, ZNF765, ZNF766, ZNF768, ZNF77, ZNF770, ZNF771, ZNF772,
ZNF773, ZNF774, ZNF775, ZNF776, ZNF777, ZNF778, ZNF780A, ZNF780B, ZNF781, ZNF782, ZNF783, ZNF784, ZNF785, ZNF786, ZNF787, ZNF788P, ZNF789, ZNF79, ZNF790, ZNF791, ZNF792, ZNF793, ZNF799, ZNF8, ZNF80,
ZNF800, ZNF804A, ZNF804B, ZNF805, ZNF808, ZNF81, ZNF813, ZNF814, ZNF816, ZNF821, ZNF823, ZNF827, ZNF829, ZNF83, ZNF830, ZNF831, ZNF835, ZNF836, ZNF837, ZNF839, ZNF84, ZNF841, ZNF843, ZNF844, ZNF845,
ZNF846, ZNF85, ZNF850, ZNF852, ZNF853, ZNF860, ZNF862, ZNF865, ZNF875, ZNF878, ZNF879, ZNF880, ZNF888, ZNF891, ZNF90, ZNF91, ZNF92, ZNF93, ZNF98, ZNF99, ZNFX1, ZNG1A, ZNG1B, ZNG1C, ZNG1E,
ZNG1F, ZNHIT1, ZNHIT2, ZNHIT3, ZNHIT6, ZNRD2, ZNRF1, ZNRF2, ZNRF3, ZNRF4, ZP1, ZP2, ZP3, ZPBP2, ZPLD1, ZPR1, ZRANB1, ZRANB2, ZRANB3, ZRSR2, ZSCAN1, ZSCAN10, ZSCAN12, ZSCAN16, ZSCAN18,
ZSCAN2, ZSCAN20, ZSCAN21, ZSCAN22, ZSCAN23, ZSCAN25, ZSCAN26, ZSCAN29, ZSCAN30, ZSCAN31, ZSCAN32, ZSCAN4, ZSCAN5A, ZSCAN5B, ZSCAN5C, ZSCAN9, ZSWIM1, ZSWIM2, ZSWIM3, ZSWIM4, ZSWIM5, ZSWIM6, ZSWIM7, ZSWIM8, ZSWIM9,
ZUP1, ZW10, ZWILCH, ZWINT, ZXDA, ZXDB, ZXDC, ZYG11A, ZYG11B, ZYX, ZZEF1, ZZZ3

Transcription factor: FOXA1 (forkhead box A1)
